Organism: Candida albicans SC5314
Source: Gene Ontology annotations
Aspect: biological process
Evidence codes: IBA biological aspect of ancestor

Genes annotated directly (2):
- CAALFM_C300830CA (DNA ligase (ATP)): involved in, IBA
- POL1 (DNA-directed DNA polymerase alpha catalytic subunit): involved in, IBA

Further genes annotated to more specific terms (4):
POL3, CAALFM_C106630WA, POL30, DNA2

GO term: lagging strand elongation
The process in which an existing DNA strand is extended in a net 3' to 5' direction by activities including the addition of nucleotides to the 3' end of the strand, complementary to an existing template, as part of DNA replication. Lagging strand DNA elongation proceeds by discontinuous synthesis of short stretches of DNA, known as Okazaki fragments, from RNA primers; these fragments are then joined by DNA ligase. Although each segment of nascent DNA is synthesized in the 5' to 3' direction, the overall direction of lagging strand synthesis is 3' to 5', mirroring the progress of the replication fork.
Identifier: GO:0006273
Parent terms: is a DNA strand elongation involved in DNA replication
Child terms with annotated genes: DNA replication, Okazaki fragment processing (3); mitotic DNA replication lagging strand elongation (2)
